microRNA set: Sertoli cell differentiation (GO:0060008)
Species: Mus musculus
Database: miEAA, GO Annotations indirect mature

microRNAs (18):
mmu-miR-124-3p, mmu-miR-124-5p, mmu-miR-145a-5p, mmu-miR-1a-3p, mmu-miR-202-3p, mmu-miR-202-5p, mmu-miR-343, mmu-miR-344d-3p, mmu-miR-344e-3p, mmu-miR-3473c, mmu-miR-369-3p, mmu-miR-374b-5p, mmu-miR-410-3p, mmu-miR-466b-3p, mmu-miR-466c-3p, mmu-miR-466p-3p, mmu-miR-712-5p, mmu-miR-764-3p
